Organism: Rattus norvegicus
Source: Gene Ontology annotations
Aspect: biological process
Evidence codes: ISO sequence orthology

Genes annotated directly (1):
- Foxf1 (forkhead box F1): acts upstream of or within, ISO

GO term: right lung morphogenesis
The process in which anatomical structures of the right lung are generated and organized.
Identifier: GO:0060461
Parent terms: is a lung morphogenesis; part of right lung development
